# maintenance of animal organ identity (GO:0048496)

Organism: Danio rerio
Source: FishEnrichr library GO Biological Process GeneRIF Predicted zscore
Set type: genes predicted for the term from their co-expression with genes already linked to it

Genes (77):
slc26a6l1, sox18, fli1, metap2b, pax3b, barx1, rap1b, etsrp, pcna, pax2a, sox7, hoxd4a, fam53b, gsdf, gja9b, myb, atoh8, prok2, six1b, edn1, neurog1, cdkn1ca, ebf2, hif1aa, tmsb4x,
psmd10, her8a, nme2b.1, tbx2b, cxcl12a, cap1, amh, hey1, nme2a, egfl7, flna, gata2a, dzip1l, ccndx, clint1a, mef2aa, slc11a2, dpy30, nkx6-1, ednraa, dmrt1, hey2, cdk1, pgr, sox11a,
cct2, ak2, aqp1a.1, vegfc, cdk2, tert, ruvbl2, fdx1b, ascl1a, pmm2, slc5a12, ranbp9, lbr, zfpm1, selenoh, snx5, blvrb, tbx2a, slc12a3, gadd45ab, dla, rpl22, lpp, psenen, pcdh18b,
lmo2, ilk
